Organism: Drosophila melanogaster
Source: Alliance of Genome Resources curated wild-type expression

Genes expressed here (6):
- ab (abrupt): (embryonic stage 13, in situ reporter) PMID:8575623; (embryonic stage 13, in situ reporter) PMID:7884047; 12 more
- ase (asense): (embryonic stage 13, in situ reporter) PMID:8575623; (embryonic stage 14, in situ reporter) PMID:8575623
- crb (crumbs): (embryonic stage 11, immunohistochemistry) PMID:11269504
- Ret (Ret oncogene): (embryonic stage 14, in situ reporter) PMID:26053861; (embryonic stage 16, in situ reporter) PMID:26053861; 5 more
- Shark (SH2 ankyrin repeat kinase): (embryonic stage 11, immunohistochemistry) PMID:7892198; (embryonic stage 10, immunohistochemistry) PMID:7892198
- twi (twist): (embryonic stage 13, in situ reporter) PMID:26053861

Structure: invaginating stomatogastric nervous system precursor
Precursor cell of the stomatogastric nervous system that develops from part of the esophagus roof as part of three pouches that invaginate from the esophagus at embryonic 12.
Identifier: FBbt:00001071
Synonyms: iSNSPs
Parent terms: is a precursor cell of the stomatogastric nervous system
Child terms with annotated genes: rostral vesicle of iSNSP (1); intermediate vesicle of iSNSP (1); caudal vesicle of iSNSP (1)
